heterochromatin organization
Dictyostelium discoideum, Gene Ontology annotations

Any process that results in the specification, formation or maintenance of the physical structure of eukaryotic heterochromatin, a compact and highly condensed form of chromatin.

Identifier: GO:0070828
Synonyms: heterochromatin organisation
Parent terms: is a chromatin organization
Child terms with annotated genes: heterochromatin formation (27)
Aspect: biological process
Evidence codes: IBA biological aspect of ancestor

Genes annotated directly (1):
- DDB_G0288227 (histone-lysine N-methyltransferase): involved in, IBA

Further genes annotated to more specific terms (27):
DDB_G0278761, DDB_G0268024, isw, H2AZ, hcpA, hcpC, DDB_G0271052, hcpB, H2AX, DDB_G0273673, DDB_G0283719, DDB_G0267556, dotA, sir2C, DDB_G0274269, DDB_G0275159, H2Av2, DDB_G0268224, H2Av3, sir2A, DDB_G0284153, DDB_G0273237, DDB_G0285205, H2Av1, sir2D,
DDB_G0292960, DDB_G0274483
